Organism: Caenorhabditis elegans
Source: Gene Ontology annotations
Aspect: molecular function
Evidence codes: IDA direct assay

Genes annotated directly (2):
- ocr-2 (Ion transport domain-containing protein): enables, IDA PMID:33122746
- ocr-1 (ANK_REP_REGION domain-containing protein;Ion transport domain-containing protein): enables, IDA PMID:33122746

GO term: temperature-gated cation channel activity
Enables the transmembrane transfer of a cation by a channel that opens in response to a temperature stimulus (e.g. exposure to a temperature range different than the optimal temperature for that organism).
Identifier: GO:0097604
Synonyms: temperature gated cation channel activity; temperature-activated cation channel activity; temperature-dependent cation channel activity
Parent terms: is a monoatomic cation channel activity; is a temperature-gated ion channel activity
